# beta-tubulin binding

Organism: Aspergillus nidulans FGSC A4
Source: Gene Ontology annotations
Aspect: molecular function
Evidence codes: IBA biological aspect of ancestor; IEA electronic annotation

Binding to the microtubule constituent protein beta-tubulin.

Genes annotated directly (2):
- ANIA_00108 (tubulin-specific chaperone D): enables, IBA; IEA
- ANIA_06176 (putative tubulin-specific chaperone Rbl2): enables, IEA

Identifier: GO:0048487
Synonyms: beta tubulin binding
Parent terms: is a tubulin binding
